Organism: Sus scrofa
Source: Gene Ontology annotations
Aspect: molecular function
Evidence codes: IBA biological aspect of ancestor; IEA electronic annotation; ISS sequence or structural similarity

Genes annotated directly (3):
- SQSTM1 (sequestosome 1): enables, IBA; IEA
- ITGAV (integrin subunit alpha V): contributes to, IEA
- RACK1: enables, ISS; IBA; IEA

Genes annotated directly: enables, IEA (18):
DSP, ITGB3, TIRAP, TWF2, DACT3, PRKD2, ADCY6, MARCKS, ABL1, HDAC5, ADCY4, HSPB1, PKP2, TOP2A, TDG, DACT1, HDAC9, CCDC88A

Genes annotated directly: enables, IBA (4):
A0A8W4FDW1, CAVIN2, NELL1, YWHAG

GO term: protein kinase C binding
Binding to protein kinase C.
Identifier: GO:0005080
Synonyms: PKC alpha binding; PKC binding; PKC delta binding; PKC eta binding
Parent terms: is a protein kinase binding
